# SEC63

Organism: Saccharomyces cerevisiae
Source: YeastEnrichr library PPI Hubs BioGRID 2018
Set type: interaction partners of the named gene

Genes (59):
SSH1, LAS1, KAR2, YPL264C, YPC1, PHO84, SEC72, SPC1, RPS6B, PMT1, ATG8, SSS1, RPS3, RPT1, GWT1, SCS2, SBH1, YHL042W, UBC, SAC1, SSA1, SEC20, YRO2, FRT1, WBP1,
ITR1, RPS17B, IRE1, EXP1, YET3, GPI2, SEC39, TPO1, ERD1, SEC62, SEC63, CSE4, YET1, RPC82, SHO1, NAB2, BFR1, SEC66, SEC61, SSA2, CKA2, FEN2, PSG1, FRT2, CAN1,
YHR140W, TDH3, TIF34, AVT4, HSP104, SWE1, STE24, COS8, YCK1
